Organism: Homo sapiens
Source: Enrichr library BioPlex 2017
Set type: proteins that physically interact with the named protein or belong to its complex
Resource: http://bioplex.hms.harvard.edu/

Genes (21):
B3GALNT1, GMCL1, ZSWIM2, CFAP298, DNAAF19, DPPA4, TBC1D22B, RNH1, ZIC1, ZSCAN12, CDK15, DDX19B, MRPL38, PLK2, SLCO6A1, KIR3DS1, PI4KA, MORN3, CCDC88C, MMRN1, FCF1

Gene list: RNASE7
